Gene list: IFIT1
Species: Homo sapiens
Database: Harmonizome dataset Pathway Commons Protein-Protein Interactions
Description: interferon-induced protein with tetratricopeptide repeats 1. This gene encodes a protein containing tetratricopeptide repeats that was originally identified as induced upon treatment with interferon. The encoded protein may inhibit viral replication and translational initiation. This gene is located in a cluster on chromosome 10 with five other closely related genes. There is a pseudogene for this gene on chromosome 13. Alternatively spliced transcript variants encoding multiple isoforms have been observed. [provided by RefSeq, Aug 2012] (NCBI Entrez Gene Database, 3434)
Link: http://www.ncbi.nlm.nih.gov/gene/3434
Set type: interacting protein
Association: protein-protein associations from low-throughput or high-throughput protein-protein interaction data
Measurement: association by data aggregation

Genes (81):
- ACACA (acetyl-CoA carboxylase alpha)
- BRMS1 (BRMS1 transcriptional repressor and anoikis regulator)
- CDK4 (cyclin dependent kinase 4)
- CDKN2A (cyclin dependent kinase inhibitor 2A)
- DBT (dihydrolipoamide branched chain transacylase E2)
- DCD (dermcidin)
- DDX3X (DEAD-box helicase 3 X-linked)
- DNAJA2 (DnaJ heat shock protein family (Hsp40) member A2)
- EIF3E (eukaryotic translation initiation factor 3 subunit E)
- GRPEL1 (GrpE like 1, mitochondrial)
- GTF2B (general transcription factor IIB)
- HNRNPA1 (heterogeneous nuclear ribonucleoprotein A1)
- HNRNPA2B1 (heterogeneous nuclear ribonucleoprotein A2/B1)
- HNRNPAB (heterogeneous nuclear ribonucleoprotein A/B)
- HNRNPC (heterogeneous nuclear ribonucleoprotein C)
- HNRNPD (heterogeneous nuclear ribonucleoprotein D)
- HNRNPDL (heterogeneous nuclear ribonucleoprotein D like)
- HNRNPH1 (heterogeneous nuclear ribonucleoprotein H1)
- HNRNPL (heterogeneous nuclear ribonucleoprotein L)
- HNRNPU (heterogeneous nuclear ribonucleoprotein U)
- HSP90AA1 (heat shock protein 90 alpha family class A member 1)
- HSP90AB1 (heat shock protein 90 alpha family class B member 1)
- IFIT1B (interferon induced protein with tetratricopeptide repeats 1B)
- IFIT2 (interferon induced protein with tetratricopeptide repeats 2)
- IFIT3 (interferon induced protein with tetratricopeptide repeats 3)
- IFIT5 (interferon induced protein with tetratricopeptide repeats 5)
- IGF2BP1 (insulin like growth factor 2 mRNA binding protein 1)
- ILF2 (interleukin enhancer binding factor 2)
- ILF3 (interleukin enhancer binding factor 3)
- ISG15 (ISG15 ubiquitin like modifier)
- KPNA2 (karyopherin subunit alpha 2)
- LPCAT1 (lysophosphatidylcholine acyltransferase 1)
- LRCH4 (leucine rich repeats and calponin homology domain containing 4)
- MATR3 (matrin 3)
- MCCC1 (methylcrotonyl-CoA carboxylase subunit 1)
- MCCC2 (methylcrotonyl-CoA carboxylase subunit 2)
- MOV10 (Mov10 RNA helicase)
- NUCLEOLIN (nucleolin multifunctional protein)
- OGT (O-linked N-acetylglucosamine (GlcNAc) transferase)
- PABPC1 (poly(A) binding protein cytoplasmic 1)
- PABPC4 (poly(A) binding protein cytoplasmic 4)
- PC (pyruvate carboxylase)
- PCCA (propionyl-CoA carboxylase subunit alpha)
- PCCB (propionyl-CoA carboxylase subunit beta)
- PML (PML nuclear body scaffold)
- PRKDC (protein kinase, DNA-activated, catalytic subunit)
- RACK1 (receptor for activated C kinase 1)
- RBBP7 (RB binding protein 7, chromatin remodeling factor)
- RCN2 (reticulocalbin 2)
- RFC1 (replication factor C subunit 1)
- RPL31 (ribosomal protein L31)
- RPLP1 (ribosomal protein lateral stalk subunit P1)
- S100A7 (S100 calcium binding protein A7)
- SAP130 (Sin3A associated protein 130)
- SAP25 (Sin3A associated protein 25)
- SAP30 (Sin3A associated protein 30)
- SEH1L (SEH1 like nucleoporin)
- SIN3A (SIN3 transcription regulator family member A)
- SIN3B (SIN3 transcription regulator family member B)
- SNRNP70 (small nuclear ribonucleoprotein U1 subunit 70)
- SNRPA (small nuclear ribonucleoprotein polypeptide A)
- SNRPA1 (small nuclear ribonucleoprotein polypeptide A')
- SNRPB (small nuclear ribonucleoprotein polypeptides B and B1)
- SNRPB2 (small nuclear ribonucleoprotein polypeptide B2)
- SNRPC (small nuclear ribonucleoprotein polypeptide C)
- SNRPD1 (small nuclear ribonucleoprotein D1 polypeptide)
- SNRPD2 (small nuclear ribonucleoprotein D2 polypeptide)
- SNRPD3 (small nuclear ribonucleoprotein D3 polypeptide)
- SNRPE (small nuclear ribonucleoprotein polypeptide E)
- SNRPF (small nuclear ribonucleoprotein polypeptide F)
- STING1 (stimulator of interferon response cGAMP interactor 1)
- SUMO1 (small ubiquitin like modifier 1)
- TOE1 (target of EGR1, exonuclease)
- TTLL12 (tubulin tyrosine ligase like 12)
- UBC (ubiquitin C)
- USP18 (ubiquitin specific peptidase 18)
- USP41P (ubiquitin specific peptidase 41, pseudogene)
- XPO1 (exportin 1)
- YBX1 (Y-box binding protein 1)
- YBX3 (Y-box binding protein 3)
- ZC3HAV1 (zinc finger CCCH-type containing, antiviral 1)
